Eosinophilia
Homo sapiens, Enrichr library GeDiPNet 2023

Set type: genes associated with a disease
Resource: http://gedipnet.bicnirrh.res.in/

Genes (76):
RBM8A IL7R RMRP FOXP3 KIF17 TRIM8 DOCK8 EXTL3 LINC02240 SRSF2 XKR6 TIMP2 SHARPIN STAT3 LIG4 CAPN3 HLA-DRB1 FASLG SRP54 IKBKG RASGRP1 DCLRE1C P2RX6 DCC TLR2
ADA RAG1 GFI1 EMSY IL2RG TCIRG1 GATA3 BCL11B ADAM17 SHROOM3 CARD11 CASP10 TET2 CD3E KIT NOVA1-DT RNU4ATAC CEP295NL CAPN5 SLC27A4 FAS IL6ST TLR4 CLEC16A ZAP70
MEAK7 CD247 BTNL2 RAG2 TSLP IL5 CAPN14 TNK2 PDGFRA CHD7 PDGFRB JAZF1 ANKRD27 PRKCD MYD88 HSF2BP HLA-DQA1 ELANE PGM3 STAT6 ASXL1 POMP IFFO2 CCDC81 SLC46A1
CD3D
